nuclear export signal receptor activity
Candida albicans SC5314, Gene Ontology annotations

Combining with a nuclear export signal (NES) on a cargo to be transported, to mediate transport of a the cargo through the nuclear pore, from the nuclear lumen to the cytoplasm. The cargo can be either a RNA or a protein.

Identifier: GO:0005049
Synonyms: NES receptor
Parent terms: is a nucleocytoplasmic carrier activity
Aspect: molecular function
Evidence codes: IBA biological aspect of ancestor; IEA electronic annotation; IGI genetic interaction

Genes annotated directly (3):
- CAALFM_C107690CA (importin-alpha export receptor): enables, IBA
- CRM1 (exportin): enables, IGI with SGD:S000003450 PMID:10790690; IEA; IBA
- MSN5 (karyopherin): enables, IBA
